Cell type: B cell, Conjunctiva
Species: Mus musculus
Database: CellMarker 2.0
Cell Ontology: CL:0000236
Papers: Single-cell transcriptional profiling of murine conjunctival immune cells reveals distinct populations expressing homeostatic and regulatory genes. Mucosal immunology 2022 (PMID 35361907)
Tissue: Conjunctiva
Condition: normal

Marker genes (5):
- Cd74 (CD74 antigen (invariant polypeptide of major histocompatibility complex, class II antigen-associated)): experiment (PMID 35361907)
- Cd79a (CD79A antigen (immunoglobulin-associated alpha)): experiment (PMID 35361907)
- Ebf1 (early B cell factor 1): experiment (PMID 35361907)
- H2-Ab1 (histocompatibility 2, class II antigen A, beta 1): experiment (PMID 35361907)
- Igkc (immunoglobulin kappa constant): experiment (PMID 35361907)
